Organism: Homo sapiens
Source: Human Phenotype Ontology gene annotations

Genes with this phenotype in their diseases (3):
- TOP2B (DNA topoisomerase II beta): B-cell immunodeficiency, distal limb anomalies, and urogenital malformations (OMIM:609296, 1/4)
- IRF4 (interferon regulatory factor 4): immunodeficiency 131 (OMIM:621097, 1/3)
- OTULIN (OTU deubiquitinase with linear linkage specificity): autoinflammation, panniculitis, and dermatosis syndrome, autosomal recessive (OMIM:617099, 2/2)

Phenotype: Increased total CD4+ T cell proportion
Abnormal increase of helper CD3+CD4+ T cells, measured as percentage of total CD3+ T cells in the blood, compared to a reference range for a given sex and age-group. These are usually measured within the TCR alpha/beta positive population.
Identifier: HP:0032219
Synonyms: Elevated helper T cell proportion; Elevated proportion of CD4-positive T cells; Increased helper T cell proportion; Increased proportion of CD4+ T cells; Increased proportion of CD4-positive T cells; Increased proportion of CD4-positive, alpha-beta T cells
Parent terms: is a Increased CD4+ T cell number
